Myotonia of the upper limb
Homo sapiens, Human Phenotype Ontology gene annotations

Slowed relaxation of muscles in the arm.

Identifier: HP:0012903
Parent terms: is a Myotonia

Genes with this phenotype in their diseases (1):
- SCN4A (sodium voltage-gated channel alpha subunit 4): Paramyotonia congenita of Von Eulenburg (ORPHA:684, frequent); Myotonia fluctuans (ORPHA:99734, frequent)
